Organism: Macaca mulatta
Source: Gene Ontology annotations
Aspect: biological process
Evidence codes: IBA biological aspect of ancestor; IEA electronic annotation

Genes annotated directly (2):
- MEAK7 (MTOR associated protein, eak-7 homolog): involved in, IBA; IEA
- MLST8 (MTOR associated protein, LST8 homolog): involved in, IEA; IBA

Genes annotated directly: involved in, IEA (10):
CCDC88A, EIF4EBP1, GATA3, LARP1, MTOR, RHEBL1, RICTOR, RPS6KB1, RPS6KB2, RPTOR

Genes annotated directly: involved in, IBA (5):
A0A5F7ZSY3, EVA1A, H9H5J9, IGBP1, TIPRL

Further genes annotated to more specific terms (13):
- RPS6KA2 (ribosomal protein S6 kinase A2)
- PINK1 (PTEN induced kinase 1)
- PRR5L (proline rich 5 like)
- RPS6KA4 (ribosomal protein S6 kinase A4)
- SYAP1 (synapse associated protein 1)
- RPS6KA3 (ribosomal protein S6 kinase A3)
- RPS6KA1 (ribosomal protein S6 kinase A1)
- MAPKAP1 (MAPK associated protein 1)
- RPS6KA5 (ribosomal protein S6 kinase A5)
- CARD11 (caspase recruitment domain family member 11)
- PRR5 (proline rich 5)
- RPS6KA6 (ribosomal protein S6 kinase A6)
- SESN3 (sestrin 3)

GO term: TOR signaling
The series of molecular signals mediated by TOR (Target of rapamycin) proteins, members of the phosphoinositide (PI) 3-kinase related kinase (PIKK) family that act as serine/threonine kinases in response to nutrient availability or growth factors.
Identifier: GO:0031929
Synonyms: target of rapamycin signaling pathway; target of rapamycin signalling pathway; TOR signal transduction; TOR signaling pathway; TOR signalling pathway
Parent terms: is a intracellular signal transduction
Child terms with annotated genes: TORC1 signaling (12); TORC2 signaling (9)
